Gene list: Wounds and Injuries
Species: Homo sapiens
Database: Harmonizome dataset CTD Gene-Disease Associations
Link: http://ctdbase.org/detail.go?type=disease&acc=MESH:D014947
Set type: disease
Association: gene-disease associations by manual literature curation
Measurement: association by literature curation

Genes (66):
- LAMB3 (laminin subunit beta 3)
- SPP1 (secreted phosphoprotein 1)
- ICAM1 (intercellular adhesion molecule 1)
- FGF2 (fibroblast growth factor 2)
- MPO (myeloperoxidase)
- HMOX1 (heme oxygenase 1)
- LUM (lumican)
- CXCL1 (C-X-C motif chemokine ligand 1)
- CXCL2 (C-X-C motif chemokine ligand 2)
- TNF (tumor necrosis factor)
- MMP8 (matrix metallopeptidase 8)
- GC (GC vitamin D binding protein)
- LAMC2 (laminin subunit gamma 2)
- CALCA (calcitonin related polypeptide alpha)
- IL6 (interleukin 6)
- LAMA3 (laminin subunit alpha 3)
- EGF (epidermal growth factor)
- LTF (lactotransferrin)
- IFNG (interferon gamma)
- CCL2 (C-C motif chemokine ligand 2)
- XDH (xanthine dehydrogenase)
- VCAM1 (vascular cell adhesion molecule 1)
- MAPK3 (mitogen-activated protein kinase 3)
- MAPK1 (mitogen-activated protein kinase 1)
- TGFB1 (transforming growth factor beta 1)
- CXCL8 (C-X-C motif chemokine ligand 8)
- GADD45A (growth arrest and DNA damage inducible alpha)
- IL1B (interleukin 1 beta)
- TP53 (tumor protein p53)
- NOS2 (nitric oxide synthase 2)
- MFN1 (mitofusin 1)
- AKT1 (AKT serine/threonine kinase 1)
- IL1A (interleukin 1 alpha)
- MMP13 (matrix metallopeptidase 13)
- CDKN1A (cyclin dependent kinase inhibitor 1A)
- FOS (Fos proto-oncogene, AP-1 transcription factor subunit)
- MMP2 (matrix metallopeptidase 2)
- FSCN1 (fascin actin-bundling protein 1)
- CTNNB1 (catenin beta 1)
- LEP (leptin)
- PTGS2 (prostaglandin-endoperoxide synthase 2)
- VEGFA (vascular endothelial growth factor A)
- MAP1LC3B (microtubule associated protein 1 light chain 3 beta)
- MAP2K1 (mitogen-activated protein kinase kinase 1)
- F2R (coagulation factor II thrombin receptor)
- MMP1 (matrix metallopeptidase 1)
- SOX8 (SRY-box transcription factor 8)
- CAT (catalase)
- GDF15 (growth differentiation factor 15)
- CRYBG1 (crystallin beta-gamma domain containing 1)
- CEBPB (CCAAT enhancer binding protein beta)
- CCL26 (C-C motif chemokine ligand 26)
- EFNB2 (ephrin B2)
- TNFSF9 (TNF superfamily member 9)
- FAM110C (family with sequence similarity 110 member C)
- HSPB1 (heat shock protein family B (small) member 1)
- FAM43A (family with sequence similarity 43 member A)
- GADD45B (growth arrest and DNA damage inducible beta)
- MMP9 (matrix metallopeptidase 9)
- COQ7 (coenzyme Q7, hydroxylase)
- ALB (albumin)
- WNT5A (Wnt family member 5A)
- IGF1 (insulin like growth factor 1)
- PPARG (peroxisome proliferator activated receptor gamma)
- POU5F1 (POU class 5 homeobox 1)
- ETS1 (ETS proto-oncogene 1, transcription factor)
